Organism: Bos taurus
Source: Gene Ontology annotations
Aspect: biological process
Evidence codes: IEA electronic annotation

Genes annotated directly: involved in, IEA (6):
ABCA12, LOC112442293, PCSK6, STXBP1, STXBP2, STXBP3

Further genes annotated to more specific terms (184):
A0A3Q1MEQ5, ABCA1, ADAM17, ADCYAP1, AGT, ARL8B, BLOC1S6, CADPS, CADPS2, CAVIN1, CCL3, CCL5, CCL8, CDK16, CHGA, CLNK, CORO1A, CPLX1, CPLX2, CPLX3, CPLX4, CRLF1, EDN1, EDNRB, EQTN,
ERP29, EXOC1, EXOC2, EXOC3, EXOC3L1, EXOC3L2, EXOC3L4, EXOC4, EXOC5, EXOC6, EXOC7, EXOC8, FAM3B, FCER1G, FGF10, FGF7, FGG, FKBP1B, FSHB, FSHR, G3MYK6, GH1, GHRH, GJA1, GNAI1,
GNAQ, GPLD1, GPR15LG, GRP, GSDMD, HNF1A, HNF1B, INHBA, INS, KCNK1, KCNQ1, KIT, LEP, LIN7A, LIN7B, LIN7C, LOC112443175, LOC786363, MAFA, MIA3, MON1A, MTTP, MYH10, MYH9, NAGPA,
NFKBIZ, NIBAN2, NKD2, NKG7, NLRP5, NOS2, NR4A3, OTOF, PARK7, PDZD11, PLEK, PPFIA3, PPP3CB, PRF1, PRICKLE1, PRKACA, PRL, PTPRN, RAB11A, RAB11B, RAB11FIP2, RAB11FIP5, RAB13, RAB15, RAB1A,
RAB25, RAB26, RAB27B, RAB31, RAB3A, RAB3B, RAB3C, RAB40B, RAB44, RAB8A, RAB8B, RCN3, RIMS1, RIMS2, RIMS3, RIMS4, RPH3A, RPH3AL, S100A12, S100A13, SACM1L, SCAMP2, SCAMP3, SCAMP4, SCAMP5,
SCIN, SCN11A, SCRN1, SDF4, SEL1L, SELENOT, SLC18A2, SLC30A8, SLC44A4, SNAP23, SNAP25, SNAP29, SNAP47, SNAPIN, SNCA, SNCG, SNX19, STX11, STX17, STX19, STX1A, STX1B, STX3, STX4, STXBP5L,
SV2A, SVBP, SYCN, SYK, SYN1, SYN2, SYN3, SYNGR2, SYNGR3, SYNGR4, SYT1, SYT7, SYT8, SYTL1, SYTL2, SYTL3, SYTL5, TANGO2, TANGO6, TMED10, TMEM167A, TMEM79, TNFAIP2, TRAPPC11, TSPAN18,
TVP23C, UNC13C, VAMP2, VAMP7, VAMP8, VIP, WASHC1, WASHC3, WNK4

GO term: secretion by cell
The controlled release of a substance by a cell.
Identifier: GO:0032940
Synonyms: cellular secretion
Parent terms: is a secretion; is a export from cell
Child terms with annotated genes: exocytosis (123); protein secretion (46); glutamate secretion (2); signal release (71); catecholamine secretion (2); secretion by lung epithelial cell involved in lung growth (2); extracellular matrix constituent secretion (1)
